axonogenesis (GO:0007409)
Drosophila melanogaster, FlyEnrichr library GO Biological Process GeneRIF Predicted zscore

Set type: genes predicted for the term from their co-expression with genes already linked to it

Genes (34):
AGO1 brat Cap-H2 Cip4 Deaf1 DIP2 Dscam1 EcR elav ewg Fak fs(1)h Gprk2 jing kuz Mkk4 Pc PDZ-GEF PlexA PlexB pod1 RhoGAPp190 S6kII Sema1a Snoo
spdo spen tara TBPH Tlk trio unc-5 Wnt5 zfh2
